# Kidney (part 4 of 6)

Organism: Homo sapiens
Source: Enrichr library Jensen TISSUES
Set type: genes or proteins expressed in a tissue or cell type
Resource: http://tissues.jensenlab.org/

Genes, continued:
MICB, MICOS10, MICOS13, MICU1, MICU2, MICU3, MID1, MID1IP1, MID2, MIDEAS, MIDN, MIEF1, MIEF2, MIEN1, MIER1, MIER2, MIER3, MIF, MIF4GD, MIGA1, MIGA2, MIIP, MIMS1, MIMS2, MINAR1,
MINAR2, MINDY1, MINDY2, MINDY3, MINK1, MINPP1, MIOS, MIOX, MIPEP, MIPOL1, MIR1-1HG, MIR1915HG, MIR29B2CHG, MIR9-1HG, MIS12, MIS18A, MIS18BP1, MISO1, MISP, MITD1, MITF, MIX23, MKI67, MKKS, MKLN1,
MKNK1, MKNK2, MKRN1, MKRN2, MKRN3, MKS1, MKX, MLC1, MLEC, MLF1, MLF2, MLH1, MLH3, MLIP, MLKL, MLL4, MLLT1, MLLT10, MLLT11, MLLT3, MLLT6, MLPH, MLST8, MLX, MLXIP,
MLXIPL, MLYCD, MMAA, MMAB, MMACHC, MMADHC, MMD, MMD2, MME, MMEL1, MMGT1, MMP10, MMP11, MMP13, MMP14, MMP15, MMP16, MMP17, MMP19, MMP2, MMP20, MMP21, MMP24, MMP25, MMP26,
MMP28, MMP3, MMP7, MMP8, MMP9, MMRN1, MMRN2, MMS19, MMS22L, MMUT, MN1, MNAT1, MND1, MNDA, MNMIP1, MNS1, MNT, MOAP1, MOB1A, MOB1B, MOB2, MOB3A, MOB3B, MOB3C, MOB4,
MOBP, MOCOS, MOCS1, MOCS2, MOCS3, MOG, MOGAT1, MOGAT2, MOGAT3, MOGS, MOK, MON1A, MON1B, MON2, MORC2, MORC3, MORC4, MORF4L1, MORF4L2, MORN1, MORN2, MORN3, MORN4, MORN5, MOS,
MOSPD1, MOSPD2, MOSPD3, MOV10, MOXD1, MPC1, MPC2, MPDU1, MPDZ, MPEG1, MPG, MPHOSPH10, MPHOSPH6, MPHOSPH8, MPHOSPH9, MPI, MPL, MPLKIP, MPND, MPO, MPP1, MPP2, MPP3, MPP7, MPPE1,
MPPED1, MPPED2, MPRIP, MPST, MPV17, MPV17L, MPV17L2, MPZ, MPZL1, MPZL2, MPZL3, MR1, MRAP, MRAP2, MRAS, MRC1, MRC2, MRE11, MREG, MRFAP1, MRFAP1L1, MRGBP, MRGPRD, MRGPRE, MRGPRF,
MRI1, MRM1, MRM2, MRM3, MRNIP, MRO, MROH1, MROH2A, MROH2B, MROH6, MROH7, MROH8, MROH9, MRPL1, MRPL10, MRPL11, MRPL12, MRPL13, MRPL14, MRPL15, MRPL16, MRPL17, MRPL18, MRPL19, MRPL2,
MRPL20, MRPL21, MRPL22, MRPL23, MRPL24, MRPL27, MRPL28, MRPL3, MRPL32, MRPL33, MRPL34, MRPL35, MRPL36, MRPL37, MRPL38, MRPL39, MRPL4, MRPL40, MRPL41, MRPL42, MRPL43, MRPL44, MRPL45, MRPL46, MRPL47,
MRPL48, MRPL49, MRPL50, MRPL51, MRPL52, MRPL53, MRPL54, MRPL55, MRPL57, MRPL58, MRPL9, MRPS10, MRPS11, MRPS12, MRPS14, MRPS15, MRPS16, MRPS17, MRPS18A, MRPS18B, MRPS18C, MRPS2, MRPS21, MRPS22, MRPS23,
MRPS24, MRPS25, MRPS26, MRPS27, MRPS28, MRPS30, MRPS31, MRPS33, MRPS34, MRPS35, MRPS5, MRPS6, MRPS7, MRPS9, MRRF, MRS2, MRTFA, MRTFB, MRTO4, MS4A1, MS4A10, MS4A13, MS4A14, MS4A3, MS4A4A,
MS4A5, MS4A6A, MS4A7, MS4A8, MSANTD2, MSANTD3, MSANTD3-TMEFF1, MSANTD4, MSC, MSH2, MSH3, MSH4, MSH5, MSH6, MSI1, MSI2, MSL1, MSL2, MSL3, MSLN, MSMB, MSMO1, MSMP, MSN, MSR1,
MSRA, MSRB1, MSRB2, MSRB3, MSS51, MST1, MST1L, MST1R, MSTN, MSTO1, MSX1, MSX2, MT-ATP6, MT-ATP8, MT-CO1, MT-CO2, MT-CO3, MT-CYB, MT-ND1, MT-ND2, MT-ND3, MT-ND4, MT-ND4L, MT-ND5, MT-ND6,
MT1A, MT1B, MT1E, MT1F, MT1G, MT1H, MT1M, MT1X, MT2A, MT3, MT4, MTA1, MTA2, MTA3, MTAP, MTARC1, MTARC2, MTBP, MTCH1, MTCH2, MTCL1, MTCL2, MTCL3, MTCP1, MTDH,
MTERF1, MTERF2, MTERF3, MTERF4, MTF1, MTF2, MTFMT, MTFP1, MTFR1, MTFR1L, MTFR2, MTG1, MTG2, MTHFD1, MTHFD1L, MTHFD2, MTHFD2L, MTHFR, MTHFS, MTHFSD, MTIF2, MTIF3, MTM1, MTMR1, MTMR10,
MTMR11, MTMR12, MTMR14, MTMR2, MTMR3, MTMR4, MTMR6, MTMR7, MTMR8, MTMR9, MTNAP1, MTNR1A, MTO1, MTOR, MTPAP, MTPN, MTR, MTRES1, MTREX, MTRF1, MTRF1L, MTRFR, MTRR, MTSS1, MTSS2,
MTTP, MTURN, MTUS1, MTUS2, MTX1, MTX2, MTX3, MUC1, MUC13, MUC15, MUC16, MUC17, MUC19, MUC2, MUC20, MUC3A, MUC4, MUC6, MUCL1, MUL1, MUM1, MUS81, MUSK, MUSTN1, MUTYH,
MVB12A, MVB12B, MVD, MVK, MVP, MX1, MX2, MXD1, MXD3, MXD4, MXI1, MXRA5, MXRA7, MXRA8, MYADM, MYADML2, MYB, MYBBP1A, MYBL1, MYBL2, MYBPC2, MYBPC3, MYC, MYCBP, MYCBP2,
MYCBPAP, MYCN, MYCT1, MYD88, MYDGF, MYEF2, MYEOV, MYF5, MYG1, MYH1, MYH10, MYH11, MYH13, MYH14, MYH15, MYH2, MYH3, MYH6, MYH7, MYH7B, MYH8, MYH9, MYL1, MYL10, MYL11,
MYL12A, MYL12B, MYL2, MYL3, MYL5, MYL6, MYL6B, MYL7, MYL9, MYLIP, MYLK, MYLK2, MYLK3, MYLK4, MYMK, MYNN, MYO10, MYO15A, MYO15B, MYO18A, MYO18B, MYO19, MYO1A, MYO1B, MYO1C,
MYO1D, MYO1E, MYO1F, MYO1G, MYO1H, MYO3B, MYO5A, MYO5B, MYO5C, MYO6, MYO7A, MYO7B, MYO9A, MYO9B, MYOC, MYOCD, MYOD1, MYOF, MYOG, MYOM1, MYOM2, MYOM3, MYORG, MYOZ1, MYOZ2,
MYPN, MYPOP, MYRF, MYRFL, MYRIP, MYSM1, MYT1, MYT1L, MZB1, MZF1, MZT1, MZT2A, MZT2B, N4BP1, N4BP2, N4BP2L1, N4BP2L2, N4BP3, NAA10, NAA15, NAA16, NAA20, NAA25, NAA30, NAA35,
NAA38, NAA40, NAA50, NAA60, NAA80, NAAA, NAALAD2, NAALADL1, NAALADL2, NAB1, NAB2, NABP1, NABP2, NACA, NACAD, NACC1, NACC2, NADK, NADK2, NADSYN1, NAE1, NAF1, NAGA, NAGK, NAGLU,
NAGPA, NAGS, NAIF1, NAIP, NALCN, NALF1, NALF2, NAMPT, NAMPTP1, NANOG, NANOS1, NANOS2, NANOS3, NANP, NANS, NAP1L1, NAP1L2, NAP1L3, NAP1L4, NAP1L5, NAP1L6P, NAPA, NAPB, NAPEPLD, NAPG,
NAPRT, NAPSA, NARF, NARS1, NARS2, NASP, NAT1, NAT10, NAT14, NAT16, NAT2, NAT8, NAT9, NATD1, NAV1, NAV2, NAV3, NAXD, NAXE, NBAS, NBEA, NBEAL1, NBEAL2, NBL1, NBN,
NBPF11, NBPF12, NBPF14, NBPF15, NBPF20, NBPF3, NBPF4, NBPF6, NBR1, NCALD, NCAM1, NCAM2, NCAN, NCAPD2, NCAPD3, NCAPG, NCAPG2, NCAPH2, NCBP1, NCBP2, NCBP3, NCCRP1, NCDN, NCEH1, NCF1,
NCF2, NCF4, NCK1, NCK2, NCKAP1, NCKAP1L, NCKAP5, NCKAP5L, NCKIPSD, NCLN, NCOA1, NCOA2, NCOA3, NCOA4, NCOA5, NCOA6, NCOA7, NCOR1, NCOR2, NCR2, NCR3LG1, NCS1, NCSTN, NDC1, NDE1,
NDEL1, NDFIP1, NDFIP2, NDN, NDNF, NDOR1, NDP, NDRG1, NDRG2, NDRG3, NDRG4, NDST1, NDST2, NDST3, NDST4, NDUFA1, NDUFA10, NDUFA11, NDUFA12, NDUFA13, NDUFA2, NDUFA3, NDUFA5, NDUFA6, NDUFA7,
NDUFA8, NDUFA9, NDUFAB1, NDUFAF1, NDUFAF2, NDUFAF3, NDUFAF4, NDUFAF5, NDUFAF6, NDUFAF7, NDUFAF8, NDUFB1, NDUFB10, NDUFB11, NDUFB2, NDUFB3, NDUFB4, NDUFB5, NDUFB6, NDUFB7, NDUFB8, NDUFB9, NDUFC1, NDUFC2, NDUFS1,
NDUFS2, NDUFS3, NDUFS4, NDUFS5, NDUFS6, NDUFS7, NDUFS8, NDUFV1, NDUFV1-DT, NDUFV2, NDUFV3, NEB, NEBL, NECAB1, NECAB2, NECAB3, NECAP1, NECAP2, NECTIN1, NECTIN2, NECTIN3, NECTIN4, NEDD1, NEDD4, NEDD4L,
NEDD8, NEDD9, NEFH, NEFM, NEGR1, NEIL1, NEIL2, NEK1, NEK10, NEK11, NEK2, NEK3, NEK4, NEK5, NEK6, NEK7, NEK8, NEK9, NELFA, NELFB, NELFCD, NELFE, NELL1, NELL2, NEMF,
NEMP1, NEMP2, NENF, NEO1, NES, NET1, NETO2, NEU1, NEU2, NEU3, NEU4, NEURL1, NEURL1B, NEURL2, NEURL4, NEUROD1, NEUROD4, NEUROG2, NEUROG3, NEXMIF, NEXN, NF1, NF2, NFAM1, NFASC,
NFAT5, NFATC1, NFATC2, NFATC2IP, NFATC3, NFATC4, NFE2, NFE2L1, NFE2L2, NFE2L3, NFIA, NFIB, NFIC, NFIL3, NFIX, NFKB1, NFKB2, NFKBIA, NFKBIB, NFKBID, NFKBIE, NFKBIL1, NFKBIZ, NFRKB, NFS1,
NFU1, NFX1, NFXL1, NFYA, NFYB, NFYC, NGB, NGDN, NGEF, NGF, NGFR, NGLY1, NGRN, NHEJ1, NHERF1, NHERF2, NHERF4, NHLH1, NHLH2, NHLRC2, NHLRC3, NHP2, NHS, NHSL1, NHSL2,
NHSL3, NIBAN1, NIBAN2, NIBAN3, NICN1, NICOL1, NID1, NID2, NIF3L1, NIFK, NIM1K, NIN, NINJ1, NINL, NIP7, NIPA1, NIPA2, NIPAL1, NIPAL2, NIPAL3, NIPAL4, NIPBL, NIPSNAP1, NIPSNAP2, NIPSNAP3A,
NIPSNAP3B, NISCH, NIT1, NIT2, NKAIN1, NKAIN2, NKAIN4, NKAP, NKAPD1, NKAPL, NKD1, NKD2, NKG7, NKIRAS1, NKIRAS2, NKPD1, NKRF, NKTR, NKX2-2, NKX2-3, NKX2-8, NKX3-1, NKX3-2, NKX6-1, NKX6-3,
NLE1, NLGN1, NLGN2, NLK, NLN, NLRC4, NLRC5, NLRP1, NLRP10, NLRP11, NLRP12, NLRP13, NLRP14, NLRP2, NLRP3, NLRP4, NLRP5, NLRP6, NLRP7, NLRP8, NLRP9, NLRX1, NMB, NMBR, NMD3,
NME1, NME1-NME2, NME3, NME4, NME5, NME6, NME7, NME8, NME9, NMI, NMNAT1, NMNAT2, NMNAT3, NMRAL1, NMRK1, NMS, NMT1, NMT2, NMU, NMUR1, NNAT, NNMT, NNT, NOA1, NOAZFP,
NOB1, NOBOX, NOC2L, NOC3L, NOC4L, NOCT, NOD1, NODAL, NOG, NOL10, NOL11, NOL12, NOL3, NOL4, NOL4L, NOL6, NOL7, NOL8, NOL9, NOLC1, NOM1, NOMO1, NOMO2, NOMO3, NONO,
NOP10, NOP14, NOP16, NOP2, NOP53, NOP56, NOP58, NOP9, NOPCHAP1, NOS1, NOS2, NOS3, NOSIP, NOSTRIN, NOTCH1, NOTCH2, NOTCH2NLA, NOTCH3, NOTCH4, NOTUM, NOVA1, NOX1, NOX3, NOX4, NOXA1,
NOXO1, NOXRED1, NPAP1, NPAS2, NPAS3, NPAS4, NPAT, NPB, NPC1, NPC1L1, NPC2, NPDC1, NPEPL1, NPEPPS, NPFFR1, NPFFR2, NPHP1, NPHP3, NPHP4, NPHS1, NPHS2, NPIPA1, NPIPA3, NPIPB3, NPIPB7,
NPL, NPLOC4, NPM1, NPM2, NPM3, NPNT, NPPA, NPPC, NPR1, NPR2, NPR3, NPRL2, NPRL3, NPS, NPSR1, NPTN, NPTX2, NPVF, NPY, NPY1R, NPY2R, NPY4R, NPY5R, NQO1, NQO2,
NR0B2, NR1D1, NR1D2, NR1H2, NR1H3, NR1H4, NR1I3, NR2C1, NR2C2, NR2C2AP, NR2F1, NR2F2, NR2F6, NR3C1, NR3C2, NR4A1, NR4A2, NR4A3, NR5A2, NRAP, NRARP, NRAS, NRBF2, NRBP1, NRBP2,
NRCAM, NRDC, NRDE2, NREP, NRF1, NRG1, NRG2, NRG4, NRGN, NRIP1, NRIP2, NRIP3, NRK, NRL, NRM, NRN1, NRN1L, NRP1, NRP2, NRROS, NRSN1, NRSN2, NRTN, NRXN2, NRXN3,
NSA2, NSD1, NSD2, NSD3, NSDHL, NSF, NSFL1C, NSG1, NSG2, NSL1, NSMAF, NSMCE1, NSMCE2, NSMCE3, NSMCE4A, NSMF, NSRP1, NSUN2, NSUN3, NSUN4, NSUN5, NSUN6, NSUN7, NT5C, NT5C1A,
NT5C2, NT5C3A, NT5C3B, NT5DC1, NT5DC2, NT5DC3, NT5DC4, NT5E, NT5M, NTAN1, NTAQ1, NTF3, NTF4, NTHL1, NTMT1, NTMT2, NTN1, NTN3, NTN4, NTNG1, NTPCR, NTRK1, NTRK2, NTRK3, NTS,
NTSR2, NUAK1, NUAK2, NUB1, NUBP1, NUBP2, NUBPL, NUCB1, NUCB2, NUCKS1, NUCLEOLIN, NUDC, NUDCD1, NUDCD2, NUDCD3, NUDT1, NUDT10, NUDT11, NUDT12, NUDT13, NUDT14, NUDT15, NUDT16, NUDT16L1, NUDT17,
NUDT18, NUDT19, NUDT2, NUDT21, NUDT22, NUDT3, NUDT4, NUDT5, NUDT6, NUDT7, NUDT8, NUDT9, NUF2, NUFIP1, NUFIP2, NUGGC, NUMA1, NUMB, NUMBL, NUP107, NUP133, NUP153, NUP155, NUP160, NUP188,
NUP205, NUP210, NUP210L, NUP214, NUP35, NUP37, NUP42, NUP43, NUP50, NUP54, NUP58, NUP62, NUP62CL, NUP85, NUP88, NUP93, NUP98, NUPR1, NUS1, NUSAP1, NUTF2, NUTM1, NUTM2A, NUTM2D, NUTM2F,
NVL, NWD1, NWD2, NXF1, NXF3, NXF5, NXN, NXNL1, NXNL2, NXPE1, NXPE2, NXPE3, NXPE4, NXPH1, NXPH2, NXPH3, NXT1, NXT2, NYAP1, NYAP2, NYNRIN, OAF, OARD1, OAS1, OAS2,
OAS3, OAT, OAZ1, OAZ2, OAZ3, OBI1, OBP2A, OBSCN, OBSCN-AS1, OBSL1, OCA2, OCEL1, OCIAD1, OCIAD2, OCLN, OCM, OCM2, OCRL, OCSTAMP, ODAD1, ODAD3, ODAM, ODC1, ODF1, ODF2,
ODF2L, ODR4, OFCC1, OFD1, OGA, OGDH, OGDHL, OGFOD1, OGFOD2, OGFOD3, OGFR, OGFRL1, OGG1, OGN, OGT, OIP5, OIT3, OLA1, OLAH, OLFM1, OLFM2, OLFM3, OLFM4, OLFML1, OLFML2A,
OLFML2B, OLFML3, OLIG1, OLIG2, OLIG3, OLR1, OMA1, OMG, ONECUT1, OOEP, OOSP1, OPA1, OPA3, OPHN1, OPN1SW, OPN3, OPN4, OPRK1, OPRM1, OPRPN, OPTC, OPTN, OR10A5, OR10A7, OR10AD1,
OR10G3, OR10G7, OR10K1, OR10K2, OR10Q1, OR10R2, OR10S1, OR10V1, OR10X1, OR10Z1, OR11H4, OR13C3, OR13C4, OR13D1, OR14A2, OR14K1, OR1E1, OR1K1, OR1M1, OR1Q1, OR1S1, OR1S2, OR2A1, OR2A25, OR2A4,
OR2A7, OR2AE1, OR2AK2, OR2AT4, OR2B11, OR2C3, OR2D3, OR2G6, OR2K2, OR2M4, OR2T1, OR2T10, OR2T11, OR2T34, OR2W3, OR3A1, OR4C15, OR4C3, OR4F21, OR4F29, OR4K1, OR4K15, OR4M1, OR4M2, OR4N4,
OR4P4, OR4X2, OR51D1, OR51E1, OR51E2, OR51G1, OR51J1, OR51M1, OR51Q1, OR51T1, OR52B6, OR52D1, OR52E2, OR52I2, OR52K1, OR52N1, OR56B4, OR5A2, OR5F1, OR5L1, OR5L2, OR5T1, OR5T2, OR5T3, OR5V1,
OR6B1, OR6B2, OR6B3, OR6C6, OR6F1, OR6K3, OR6M1, OR6N2, OR6P1, OR6T1, OR7A5, OR7C2, OR8D1, OR8K1, OR8S1, OR8U3, ORAI1, ORAI2, ORAI3, ORC1, ORC2, ORC3, ORC4, ORC5, ORC6,
ORM1, ORM2, ORMDL1, ORMDL2, ORMDL3, OS9, OSBP, OSBP2, OSBPL10, OSBPL11, OSBPL1A, OSBPL2, OSBPL3, OSBPL5, OSBPL6, OSBPL7, OSBPL8, OSBPL9, OSCP1, OSER1, OSGEP, OSGEPL1, OSGIN1, OSGIN2, OSM,
OSMR, OSR1, OSTC, OSTF1, OSTM1, OSTN, OTOA, OTOF, OTOGL, OTOP1, OTOP2, OTOP3, OTOR, OTOS, OTP, OTUB1, OTUB2, OTUD1, OTUD3, OTUD4, OTUD5, OTUD6A, OTUD6B, OTUD7A, OTUD7B,
OTULIN, OTULINL, OTX2, OVCH1, OVGP1, OVOL1, OVOL2, OVOL3, OXA1L, OXCT1, OXCT2, OXER1, OXGR1, OXLD1, OXNAD1, OXR1, OXSM, OXSR1, OXT, OXTR, P2RX1, P2RX2, P2RX3, P2RX4, P2RX5,
P2RX6, P2RX7, P2RY1, P2RY10, P2RY11, P2RY12, P2RY13, P2RY14, P2RY6, P2RY8, P3H1, P3H2, P3H4, P4HA1, P4HA2, P4HB, P4HTM, PA2G4, PAAF1, PABIR1, PABIR2, PABIR3, PABPC1, PABPC1L, PABPC1L2A,
PABPC1L2B, PABPC3, PABPC4, PABPC5, PABPN1, PABPN1L, PACC1, PACRG, PACRGL, PACS1, PACS2, PACSIN1, PACSIN2, PACSIN3, PADI1, PADI2, PADI3, PAEP, PAF1, PAFAH1B1, PAFAH1B2, PAFAH1B3, PAFAH2, PAG1, PAGE1,
PAGE2, PAGE2B, PAGE3, PAGE4, PAGE5, PAGR1, PAH, PAICS, PAIP1, PAIP2, PAIP2B, PAK1, PAK1IP1, PAK2, PAK3, PAK4, PAK5, PAK6, PALB2, PALD1, PALLD, PALM, PALM2AKAP2, PALM3, PALMD,
PALS1, PALS2, PAM, PAM16, PAMR1, PAN2, PAN3, PANK1, PANK2, PANK3, PANK4, PANX1, PANX2, PAOX, PAPLN, PAPOLA, PAPOLB, PAPOLG, PAPPA, PAPPA2, PAPSS1, PAPSS2, PAQR3, PAQR4, PAQR5,
PAQR6, PAQR7, PAQR8, PAQR9, PARD3, PARD3B, PARD6A, PARD6B, PARD6G, PARG, PARK7, PARL, PARM1, PARN, PARP1, PARP10, PARP11, PARP12, PARP14, PARP16, PARP2, PARP3, PARP4, PARP6, PARP8,
PARP9, PARPBP, PARS2, PARVA, PARVB, PARVG, PASD1, PASK, PATJ, PATL1, PATZ1, PAWR, PAX2, PAX3, PAX4, PAX8, PAX9, PAXBP1, PAXIP1, PAXX, PBDC1, PBK, PBLD, PBRM1, PBX1,
PBX2, PBX3, PBX4, PBXIP1, PC, PCARE, PCBD1, PCBD2, PCBP1, PCBP2, PCBP3, PCBP4, PCCA, PCCB, PCDH1, PCDH10, PCDH11X, PCDH11Y, PCDH12, PCDH15, PCDH17, PCDH18, PCDH19, PCDH20, PCDH7,
PCDH8, PCDH9, PCDHAC2, PCDHB1, PCDHB10, PCDHB11, PCDHB12, PCDHB13, PCDHB14, PCDHB15, PCDHB16, PCDHB2, PCDHB3, PCDHB4, PCDHB5, PCDHB6, PCDHB7, PCDHB8, PCDHGC4, PCED1A, PCED1B, PCF11, PCGF1, PCGF2, PCGF3,
PCGF5, PCGF6, PCID2, PCIF1, PCK1, PCK2, PCLAF, PCLO, PCM1, PCMT1, PCMTD1, PCMTD2, PCNA, PCNP, PCNT, PCNX1, PCNX2, PCNX3, PCNX4, PCOLCE, PCOLCE2, PCOTH, PCP2, PCP4, PCSK1,
PCSK1N, PCSK2, PCSK4, PCSK5, PCSK6, PCSK7, PCTP, PCYOX1, PCYOX1L, PCYT1A, PCYT1B, PCYT2, PDAP1, PDC, PDCD1, PDCD10, PDCD11, PDCD1LG2, PDCD2, PDCD2L, PDCD4, PDCD5, PDCD6, PDCD6IP, PDCD7,
PDCL, PDCL2, PDCL3, PDE10A, PDE11A, PDE12, PDE1A, PDE1B, PDE1C, PDE2A, PDE3A, PDE3B, PDE4A, PDE4B, PDE4C, PDE4D, PDE4DIP, PDE5A, PDE6A, PDE6B, PDE6D, PDE6G, PDE7A, PDE7B, PDE8A,
PDE8B, PDE9A, PDGFA, PDGFB, PDGFC, PDGFD, PDGFRA, PDGFRB, PDHA1, PDHA2, PDHB, PDHX, PDIA3, PDIA4, PDIA5, PDIA6, PDIK1L, PDK1, PDK2, PDK3, PDK4, PDLIM1, PDLIM2, PDLIM3, PDLIM4,
PDLIM5, PDLIM7, PDP1, PDP2, PDPK1, PDPN, PDPR, PDRG1, PDS5A, PDS5B, PDSS1, PDSS2, PDX1, PDXDC1, PDXK, PDXP, PDYN, PDZD11, PDZD2, PDZD4, PDZD8, PDZD9, PDZK1, PDZK1IP1, PDZRN3,
PDZRN4, PEA15, PEAK1, PEAK3, PEAR1, PEBP1, PEBP4, PECR, PEDS1, PEF1, PEG10, PEG3, PELI1, PELI2, PELI3, PELO, PELP1, PEMT, PENK, PEPD, PER1, PER2, PER3, PERM1, PERP,
PES1, PET100, PET117, PEX1, PEX10, PEX11A, PEX11B, PEX11G, PEX12, PEX13, PEX14, PEX16, PEX19, PEX2, PEX26, PEX3, PEX39, PEX5, PEX5L, PEX6, PEX7, PF4, PF4V1, PFAS, PFDN1,
PFDN2, PFDN4, PFDN5, PFDN6, PFKFB1, PFKFB2, PFKFB3, PFKFB4, PFKL, PFKM, PFKP, PFN1, PFN2, PFN3, PFN4, PGA3, PGA4, PGAM1, PGAM2, PGAM4, PGAP1, PGAP2, PGAP3, PGAP4, PGAP6,
PGBD1, PGBD2, PGBD3, PGBD4, PGBD5, PGC, PGCKA1, PGD, PGF, PGGHG, PGGT1B, PGK1, PGK2, PGLS, PGLYRP2, PGLYRP3, PGLYRP4, PGM1, PGM2, PGM2L1, PGM3, PGM5, PGP, PGPEP1, PGPEP1L,
PGR, PGRMC1, PGRMC2, PGS1, PHACTR1, PHACTR2, PHACTR3, PHACTR4, PHAF1, PHAX, PHB1, PHB2, PHC1, PHC2, PHC3, PHETA1, PHETA2, PHEX, PHF1, PHF10, PHF11, PHF12, PHF13, PHF14, PHF19,
PHF2, PHF20, PHF20L1, PHF21A, PHF21B, PHF23, PHF3, PHF5A, PHF6, PHF7, PHF8, PHGDH, PHIP, PHKA1, PHKA2, PHKB, PHKG1, PHKG2, PHLDA1, PHLDA2, PHLDA3, PHLDB1, PHLDB2, PHLDB3, PHLPP1,
PHLPP2, PHOSPHO1, PHOSPHO2, PHPT1, PHRF1, PHTF1, PHTF2, PHYH, PHYHD1, PHYHIP, PHYKPL, PI15, PI16, PI4K2B, PI4KA, PI4KB, PIANP, PIAS1, PIAS2, PIAS3, PIAS4, PIBF1, PICALM, PICK1, PID1,
PIDD1, PIERCE1, PIEZO1, PIEZO2, PIF1, PIGA, PIGB, PIGC, PIGF, PIGG, PIGH, PIGK, PIGL, PIGM, PIGN, PIGO, PIGP, PIGQ, PIGR, PIGS, PIGT, PIGU, PIGV, PIGW, PIGX,
PIGZ, PIH1D1, PIH1D2, PIK3AP1, PIK3C2A, PIK3C2B, PIK3C2G, PIK3C3, PIK3CA, PIK3CB, PIK3CD, PIK3CD-AS1, PIK3CG, PIK3IP1, PIK3R1, PIK3R2, PIK3R3, PIK3R4, PIK3R5, PIKFYVE, PILRA, PILRB, PIM1, PIM2, PIM3,
PIMREG, PIN1, PIN4, PINK1, PIP, PIP4K2A, PIP4K2B, PIP4K2C, PIP4P1, PIP4P2, PIP5K1A, PIP5K1B, PIP5K1C, PIP5KL1, PIPOX, PIR, PIRT, PISD, PITHD1, PITPNA, PITPNB, PITPNC1, PITPNM1, PITPNM2, PITPNM3,
PITRM1, PITX1, PITX3, PIWIL1, PIWIL2, PIWIL3, PIWIL4, PJA1, PJA2, PJVK, PKD1, PKD1L1, PKD1L1-AS1, PKD1P1, PKD2, PKD2L1, PKD2L2, PKDCC, PKHD1, PKHD1L1, PKIA, PKIB, PKIG, PKLR, PKM,
PKMYT1, PKN1, PKN2, PKN3, PKNOX1, PKNOX2, PKP1, PKP2, PKP3, PKP4, PLA1A, PLA2G10, PLA2G12A, PLA2G12B, PLA2G15, PLA2G1B, PLA2G2A, PLA2G2C, PLA2G2D, PLA2G2E, PLA2G3, PLA2G4A, PLA2G4C, PLA2G4D, PLA2G4E,
PLA2G4F, PLA2G5, PLA2G6, PLA2R1, PLAA, PLAAT1, PLAAT2, PLAAT3, PLAAT4, PLAAT5, PLAC1, PLAC8, PLAC9, PLAG1, PLAGL1, PLAGL2, PLAT, PLAU, PLAUR, PLB1, PLBD1, PLBD2, PLCB1, PLCB2, PLCB3,
PLCB4, PLCD1, PLCD3, PLCD4, PLCE1, PLCG1, PLCG2, PLCH1, PLCH2, PLCL1, PLCL2, PLCXD1, PLCXD2, PLCXD3, PLCZ1, PLD1, PLD2, PLD3, PLD4, PLD5, PLD6, PLEC, PLEK, PLEK2, PLEKHA1,
PLEKHA2, PLEKHA3, PLEKHA4, PLEKHA5, PLEKHA6, PLEKHA7, PLEKHA8, PLEKHB1, PLEKHB2, PLEKHD1, PLEKHF2, PLEKHG1, PLEKHG2, PLEKHG3, PLEKHG4, PLEKHG4B, PLEKHG5, PLEKHG6, PLEKHG7, PLEKHH1, PLEKHH2, PLEKHH3, PLEKHJ1, PLEKHM1, PLEKHM2,
PLEKHM3, PLEKHN1, PLEKHO1, PLEKHO2, PLEKHS1, PLET1, PLG, PLGLB1, PLGRKT, PLIN1, PLIN2, PLIN3, PLIN5, PLK1, PLK2, PLK3, PLK4, PLK5, PLLP, PLN, PLOD1, PLOD2, PLOD3, PLP1, PLP2,
PLPBP, PLPP1, PLPP2, PLPP3, PLPP4, PLPP5, PLPP6, PLPP7, PLPPR1, PLPPR2, PLPPR3, PLPPR4, PLPPR5, PLRG1, PLS1, PLS3, PLSCR1, PLSCR3, PLSCR4, PLSCR5, PLTP, PLVAP, PLXDC1, PLXDC2, PLXNA1,
PLXNA2, PLXNA3, PLXNB1, PLXNB2, PLXNC1, PLXND1, PM20D1, PM20D2, PMAIP1, PMCH, PMEL, PMEPA1, PMF1, PMFBP1, PML, PMM1, PMM2, PMP2, PMP22, PMPCA, PMPCB, PMS1, PMS2, PMVK, PNCK,
PNISR, PNKD, PNKP, PNLDC1, PNLIPRP3, PNMA1, PNMA2, PNMA3, PNMA6A, PNMA8A, PNMA8B, PNMT, PNN, PNO1, PNOC, PNP, PNPLA1, PNPLA2, PNPLA3, PNPLA4, PNPLA5, PNPLA6, PNPLA7, PNPLA8, PNPO,
PNPT1, PNRC1, PNRC2, POC1A, POC1B, POC5, PODN, PODNL1, PODXL, PODXL2, POF1B, POFUT1, POFUT2, POFUT3, POFUT4, POGK, POGLUT1, POGLUT2, POGLUT3, POGZ, POLA1, POLA2, POLB, POLD1, POLD2,
POLD3, POLD4, POLDIP3, POLE, POLE2, POLE3, POLE4, POLG, POLH, POLI, POLK, POLL, POLM, POLQ, POLR1A, POLR1B, POLR1C, POLR1D, POLR1E, POLR1F, POLR1G, POLR1H, POLR2A, POLR2B, POLR2C,
POLR2D, POLR2E, POLR2F, POLR2G, POLR2H, POLR2I, POLR2J, POLR2J3, POLR2K, POLR2L, POLR3A, POLR3B, POLR3C, POLR3D, POLR3E, POLR3F, POLR3GL, POLR3H, POLR3K, POLRMT, POM121, POM121C, POM121L12, POM121L2, POM121L7P,
POMGNT1, POMGNT2, POMK, POMP, POMT1, POMT2, POMZP3, PON1, PON2, PON3, POP1, POP4, POP5, POP7, POPDC1, POPDC2, POPDC3, POR, PORCN, POSTN, POT1, POTEB, POTEC, POTEE, POTEF,
POTEG, POTEH, POTEI, POTEJ, POTEM, POU1F1, POU2AF1, POU2AF2, POU2AF3, POU2F1, POU3F3, POU3F4, POU4F3, POU5F1, POU6F1, POU6F2, PP13004, PP2D1, PPA1, PPA2, PPAN-P2RY11, PPARA, PPARD, PPARG, PPARGC1A,
PPARGC1B, PPAT, PPBP, PPCDC, PPCS, PPDPF, PPDPFL, PPEF1, PPEF2, PPFIA1, PPFIA2, PPFIA3, PPFIA4, PPFIBP1, PPFIBP2, PPHLN1, PPIA, PPIAL4C, PPIAL4G, PPIB, PPIC, PPID, PPIE, PPIF, PPIG,
PPIH, PPIL1, PPIL2, PPIL3, PPIL4, PPIL6, PPIP5K1, PPIP5K2, PPL, PPM1A, PPM1B, PPM1D, PPM1E, PPM1F, PPM1G, PPM1H, PPM1J, PPM1K, PPM1L, PPM1M, PPM1N, PPME1, PPOX, PPP1CA, PPP1CB,
PPP1CC, PPP1R10, PPP1R11, PPP1R12A, PPP1R12B, PPP1R12C, PPP1R13B, PPP1R13L, PPP1R14A, PPP1R14B, PPP1R14C, PPP1R14D, PPP1R15A, PPP1R15B, PPP1R16A, PPP1R16B, PPP1R18, PPP1R1A, PPP1R1B, PPP1R1C, PPP1R2, PPP1R21, PPP1R26, PPP1R27, PPP1R35,
PPP1R36, PPP1R37, PPP1R3A, PPP1R3B, PPP1R3C, PPP1R3D, PPP1R3E, PPP1R3F, PPP1R3G, PPP1R42, PPP1R7, PPP1R8, PPP1R9A, PPP2CA, PPP2CB, PPP2R1A, PPP2R1B, PPP2R2A, PPP2R2B, PPP2R2C, PPP2R2D, PPP2R3A, PPP2R3B, PPP2R3C, PPP2R5A,
PPP2R5B, PPP2R5C, PPP2R5D, PPP2R5E, PPP3CA, PPP3CB, PPP3CC, PPP3R1, PPP3R2, PPP4C, PPP4R1, PPP4R1L, PPP4R2, PPP4R3A, PPP4R3B, PPP4R4, PPP5C, PPP5D1P, PPP6C, PPP6R1, PPP6R2, PPP6R3, PPRC1, PPT1, PPT2,
PPTC7, PPWD1, PPY, PQBP1, PRAC1, PRADC1, PRAF2, PRAG1, PRAM1, PRAME, PRAMEF10, PRAMEF12, PRAMEF7, PRAMEF8, PRAP1, PRC1, PRCC, PRCD, PRCP, PRDM1, PRDM10, PRDM11, PRDM12, PRDM14, PRDM15,
PRDM16, PRDM2, PRDM4, PRDM5, PRDM6, PRDM8, PRDM9, PRDX1, PRDX2, PRDX3, PRDX4, PRDX5, PRDX6, PREB, PRELID1, PRELID2, PRELID3B, PRELP, PREP, PREPL, PREX1, PREX2, PRG4, PRH2, PRICKLE1,
PRICKLE2, PRICKLE3, PRICKLE4, PRIM1, PRIMA1, PRIMPOL, PRKAA1, PRKAA2, PRKAB1, PRKAB2, PRKACA, PRKACB, PRKACG, PRKAG1, PRKAG2, PRKAG3, PRKAR1A, PRKAR1B, PRKAR2A, PRKAR2B, PRKCA, PRKCB, PRKCD, PRKCE, PRKCG,
PRKCH, PRKCI, PRKCQ, PRKCSH, PRKCZ, PRKD1, PRKD2, PRKD3, PRKDC, PRKG1, PRKG2, PRKN, PRKRA, PRKRIP1, PRKX, PRLR, PRM2, PRM3, PRMT1, PRMT2, PRMT2IP, PRMT3, PRMT5, PRMT6, PRMT7,
PRMT8, PRMT9, PRNP, PRNT, PROB1, PROC, PROCA1, PROCR, PRODH, PROK2, PROKR1, PROKR2, PROM1, PROM2, PRORP, PROS1, PROSER1, PROSER2, PROSER3, PROX1, PROX2, PROZ, PRP4K, PRPF18, PRPF19,
PRPF3, PRPF31, PRPF38A, PRPF38B, PRPF39, PRPF4, PRPF40A, PRPF40B, PRPF6, PRPF8, PRPH, PRPS1, PRPS1L1, PRPS2, PRPSAP1, PRPSAP2, PRR11, PRR12, PRR13, PRR14, PRR14L, PRR15, PRR15L, PRR16, PRR18,
PRR22, PRR23A, PRR23B, PRR23C, PRR23E, PRR25, PRR29, PRR3, PRR30, PRR32, PRR33, PRR35, PRR4, PRR5, PRR5-ARHGAP8, PRR5L, PRR7, PRR9, PRRC1, PRRC2A, PRRC2B, PRRC2C, PRRG1, PRRG2, PRRG3,
PRRG4, PRRT1, PRRT2, PRRT3, PRRT4, PRRX1, PRRX2, PRSS1, PRSS12, PRSS16, PRSS22, PRSS23, PRSS27, PRSS3, PRSS33, PRSS36, PRSS37, PRSS38, PRSS42P, PRSS45P, PRSS48, PRSS50, PRSS53, PRSS54, PRSS55,
PRSS57, PRSS8, PRTFDC1, PRTG, PRTN3, PRUNE1, PRUNE2, PRX, PRXL2B, PRXL2C, PSAP, PSAPL1, PSAT1, PSCA, PSD, PSD2, PSD3, PSD4, PSEN1, PSEN2, PSENEN, PSG11, PSG3, PSG4, PSG5,
PSG6, PSG8, PSG9, PSIP1, PSKH1, PSKH2, PSMA1, PSMA2, PSMA3, PSMA4, PSMA5, PSMA6, PSMA7, PSMA8, PSMB1, PSMB10, PSMB11, PSMB2, PSMB3, PSMB4, PSMB5, PSMB6, PSMB7, PSMB8, PSMB9,
PSMC1, PSMC2, PSMC3, PSMC3IP, PSMC4, PSMC5, PSMC6, PSMD1, PSMD10, PSMD11, PSMD12, PSMD13, PSMD14, PSMD2, PSMD3, PSMD4, PSMD5, PSMD6, PSMD7, PSMD8, PSMD9, PSME1, PSME2, PSME3, PSME3IP1,
PSME4, PSMF1, PSMG1, PSMG2, PSMG3, PSMG4, PSPC1, PSPH, PSPN, PSRC1, PSTK, PSTPIP2, PTAFR, PTAR1, PTBP1, PTBP2, PTBP3, PTCD1, PTCD2, PTCD3, PTCH1, PTCH2, PTCHD1, PTCHD3, PTCHD4,
PTDSS1, PTDSS2, PTEN, PTER, PTF1A, PTGDS, PTGER1, PTGER2, PTGER3, PTGER4, PTGES, PTGES2, PTGES3, PTGES3L-AARSD1, PTGFR, PTGFRN, PTGIR, PTGIS, PTGR1, PTGR2, PTGR3, PTGS1, PTGS2, PTH1R, PTH2R,
PTHLH, PTK2, PTK2B, PTK6, PTK7, PTMA, PTMS, PTN, PTOV1, PTP4A1, PTP4A2, PTP4A3, PTPA, PTPDC1, PTPMT1, PTPN1, PTPN11, PTPN12, PTPN13, PTPN14, PTPN18, PTPN2, PTPN20, PTPN21, PTPN22
